Highly expressed in CD56 cell
Mus musculus, miEAA, Cellular miRNAome Highly expressed mature

microRNAs (12):
mmu-miR-22-3p, mmu-miR-150-5p, mmu-let-7c-5p, mmu-miR-191-5p, mmu-miR-26b-5p, mmu-let-7f-5p, mmu-miR-146b-5p, mmu-miR-181a-5p, mmu-miR-26a-5p, mmu-miR-142a-5p, mmu-miR-92a-3p, mmu-miR-16-5p
